PMC2739756__F4
Homo sapiens, Harmonizome dataset PFOCR Pathway Figure Associations 2023

FXR-independent and bile acid-activated cell signaling pathways in regulation of CYP7A1 transcription (Pathway Figure Optical Character Recognition, )

Study: PMC2739756
Link: https://pfocr.wikipathways.org/figures/PMC2739756__F4.html
Set type: pathway

Genes (9):
- SMAD3 (SMAD family member 3)
- SMAD2 (SMAD family member 2)
- HGF (hepatocyte growth factor)
- TLR4 (toll like receptor 4)
- DR1 (down-regulator of transcription 1)
- TGFB1 (transforming growth factor beta 1)
- EGFR (epidermal growth factor receptor)
- CYP7A1 (cytochrome P450 family 7 subfamily A member 1)
- VDR (vitamin D receptor)
